Organism: Mus musculus
Source: Mouse Genome Informatics, Mammalian Phenotype annotations of single-gene genotypes

Genes whose perturbation gives this phenotype (14):
- Drd2 (dopamine receptor D2): Drd2<tm1Ebo>/Drd2<tm1Ebo> PMID:9717839
- Thrb (thyroid hormone receptor beta): Thrb<tm3Few>/Thrb<tm3Few> PMID:12925699; Thrb<tm4Few>/Thrb<tm4Few> PMID:12925699; Thrb<tm1.1Syc>/Thrb<tm1.1Syc> PMID:11069286; 1 more
- Chd7 (chromodomain helicase DNA binding protein 7): Chd7<Gt(S20-7E1)Sor>/Chd7<+> PMID:21596839
- Pcsk1 (proprotein convertase subtilisin/kexin type 1): Pcsk1<em2Irli>/Pcsk1<em2Irli> PMID:35245347
- Scg3 (secretogranin III): Scg3<Gt(VICTR20)13Lex>/Scg3<Gt(VICTR20)13Lex> PMID:29281094
- Nog (noggin): Nog<tm1Amc>/Nog<tm1Amc> PMID:17359964
- Slc6a3 (solute carrier family 6 (neurotransmitter transporter, dopamine), member 3): Slc6a3<tm1Mca>/Slc6a3<tm1Mca> PMID:9247269
- Gnrh1 (gonadotropin releasing hormone 1): Gnrh1<hpg>/Gnrh1<hpg> PMID:198666
- Wwox (WW domain-containing oxidoreductase): Wwox<tm1Ria>/Wwox<tm1Ria> PMID:18974271
- Ddo (D-aspartate oxidase): Ddo<tm1Snyd>/Ddo<tm1Snyd> PMID:16525061
- Prl3c1 (prolactin family 3, subfamily c, member 1): Prl3c1<tm1(KOMP)Vlcg>/Prl3c1<tm1(KOMP)Vlcg> PMID:28576872
- Esr1 (estrogen receptor 1 (alpha)): Esr1<tm1Ksk>/Esr1<tm1Ksk> PMID:9171231
- Mirc33: Mirc33<em1Smoc>/Mirc33<em1Smoc> PMID:34135859
- Gnrhr (gonadotropin releasing hormone receptor): Gnrhr<tm2.1(GNRHR)Djb>/Gnrhr<tm2.1(GNRHR)Djb> PMID:34939930

Further genes annotated to more specific terms (14):
Apoe, Arnt2, Egr1, Gal, Gk, Gsx1, Kalrn, Npffr1, Otx1, Pou1f1, Prl, Prop1, Rasgrf1, Sytl4

Phenotype: abnormal pituitary gland physiology
any functional anomaly of this unpaired compound gland suspended from the base of the hypothalamus by a short extension of the infundibulum, the infundibular or pituitary stalk
Identifier: MP:0005646
Parent terms: is a abnormal neuroendocrine gland physiology
Child terms with annotated genes: abnormal pituitary secretion (15); abnormal pituitary gland apoptosis (1)
